Organism: Homo sapiens
Source: Harmonizome dataset COMPARTMENTS Text-mining Protein Localization Evidence Scores
Set type: cellular component
Association: protein-cellular component associations from automated text-mining of biomedical literature
Measurement: association by text-mining

Genes (63):
APAF1, CASP9, DIABLO, UACA, CASP3, XIAP, CASP8, CRADD, CASP2, BCL2L1, BAX, APIP, AIFM1, CASP7, HTRA2, BIRC3, FADD, ASMTL, CASP6, BCL2, TNFSF12, TP53, BIRC2, ANP32CP, API5,
CASP10, TNFSF10, BCL2L12, GZMB, MTCH1, ENDOG, NAIP, FASLG, EIF3M, BCL2L11, C20orf144, ELAVL1, ACSL5, PCSK9, RIPK1, HSPA4, TBX22, MLKL, EFHD2, BIRC5, CASP4, CFLAR, BECN1, NELFB, TNFRSF19,
AKT1, HUWE1, PARP1, CSE1L, MAPK9, HRK, HCCS, TNFRSF21, BID, FCF1, DDIT3, HTT, LGALS3

Gene list: apoptosome
A multisubunit protein complex involved in the signaling phase of the apoptotic process. In mammals it is typically composed of seven Apaf-1 subunits bound to cytochrome c and caspase-9. A similar complex to promote apoptosis is formed from homologous gene products in other eukaryotic organisms. (Gene Ontology, GO_0043293)
